Rectal Neoplasms
Homo sapiens, Harmonizome dataset CTD Gene-Disease Associations

Link: http://ctdbase.org/detail.go?type=disease&acc=MESH:D012004
Set type: disease
Association: gene-disease associations by manual literature curation
Measurement: association by literature curation

Genes (9):
- TYMS (thymidylate synthetase)
- APC (APC regulator of Wnt signaling pathway)
- CDKN1B (cyclin dependent kinase inhibitor 1B)
- MCC (MCC regulator of Wnt signaling pathway)
- NRAS (NRAS proto-oncogene, GTPase)
- MUC2 (mucin 2, oligomeric mucus/gel-forming)
- EGFR (epidermal growth factor receptor)
- RB1 (RB transcriptional corepressor 1)
- ERBB3 (erb-b2 receptor tyrosine kinase 3)
